Gene list: casp14
Organism: Homo sapiens
Source: Harmonizome dataset GeneRIF Biological Term Annotations
Set type: biological term
Association: gene-biological term associations from literature-supported statements describing functions of genes
Measurement: association by literature curation
caspase 14, apoptosis-related cysteine peptidase. This gene encodes a member of the cysteine-aspartic acid protease (caspase) family. Sequential activation of caspases plays a central role in the execution-phase of cell apoptosis. Caspases exist as inactive proenzymes which undergo proteolytic processing at conserved aspartic residues to produce two subunits, large and small, that dimerize to form the active enzyme. This caspase has been shown to be processed and activated by caspase 8 and caspase 10 in vitro, and by anti-Fas agonist antibody or TNF-related apoptosis inducing ligand in vivo. The expression and processing of this caspase may be involved in keratinocyte terminal differentiation, which is important for the formation of the skin barrier. [provided by RefSeq, Jul 2008] (NCBI Entrez Gene Database, 23581)

Genes (3):
- AICDA (activation induced cytidine deaminase)
- CASP14 (caspase 14)
- TP63 (tumor protein p63)
